Bacterial Sporulation kinase A (Bact kinA)
Therapeutic Target Database, literature-reported target

Gene: Bact kinA
Synonyms: Stage II sporulation protein J; Stage II sporulation protein F; Sporulation kinase A
EC number: EC 2.7.13.3
Function: Phosphorylates the sporulation-regulatory proteins spo0A and spo0F. It also autophosphorylates in the presence of ATP.

Drugs by highest clinical status
Terminated: RWJ-49815 (inhibitor)
Investigative: RWJ-49968 (inhibitor); RWJ-61907 (inhibitor); SK509 (inhibitor)
